# SPI1 26923725 Chip-Seq HPCs Mouse

Organism: Mus musculus
Source: Enrichr library ChEA 2022
Set type: target genes near binding peaks of a transcription factor in ChIP experiments
Resource: https://maayanlab.cloud/chea3/

Genes (1473):
Papln, Myl7, Synm, Psmg4, Cubn, Patz1, Dennd2a, Sema4d, Rtn1, Grsf1, Tex10, Rbm19, Dpp7, St6galnac4, Kcns1, Eif3m, Myh4, Vamp5, Rpl36, Scn8a, Chmp7, Chgb, Slc61a1, Asb16, Rsl24d1,
Pxdn, Tns3, Slc26a3, Kcnv2, Yars2, Rpf2, Ddx6, Tns4, Nudt8, Polq, Lactb2, Cth, Nlk, Slc44a3, Adrb1, Ovch2, Susd2, Glp2r, Tbrg4, Mat2a, Foxd4, Reps2, Cebpd, Ippk, Lifr,
Tbx4, Uqcrh, B4galt5, Upk2, Plcg2, Galntl5, Pdpk1, Nkain4, Arfgap1, Pde1a, Snx32, Hoxb2, Rps6ka5, Elfn1, Psmf1, E2f8, Sema4g, Pak6, Pygo1, Phox2a, Tnfrsf10b, Pcdha7, Ypel3, Gpt2, Catsper3,
Dhrs7c, Cops8, Cmtm8, Tas1r3, Capn8, Ap1s3, Eef1g, Slc10a3, Rara, Eeig1, Actl9, Gjd2, Hnrnpk, Met, Evpl, Nt5c, Samd7, Psma3, Palld, Rock1, Hebp1, Tnrc18, Hnrnpm, Mif, Kcnk7,
Slc25a45, Plekha6, Notch1, Mrpl45, Zfhx3, Ush1g, Dync2li1, Bin3, Tsc22d4, Ablim3, Ccr3, Eif2d, Stat3, Cpt2, Dyrk3, Lysmd3, Cox7a2, Gpn2, Ctla4, Rps14, Nkx2-3, Klf16, Ubxn1, Cbll1, Dpp3,
Tlx1, Ascc3, Gp1ba, Aplnr, Lysmd4, Ccdc30, Tjp3, Pmpcb, Pias1, Dguok, Inhbb, Fibp, Radil, Sar1a, Sel1l3, Aspscr1, Bcl7b, Setd7, Smyd2, Ddx4, Metap1, Cyb5b, Wtip, Tesk2, Tchp,
Pcgf6, Asah2, Stom, Prex2, Slc2a8, Fbxl14, Lrp12, Gpr55, Ano4, Gbx1, Lman1l, Gtf3a, Prdx5, Oprl1, Cldnd1, Nkx2-2, Ttf2, Clcn2, Lrrk1, Pla2g4f, Plekho2, Esd, Psme3, Eif2ak3, Numb,
Wnt6, Dnajb5, Hsp90ab1, Mypop, Atp8b2, Reg4, Grifin, Alpk3, Zfat, Eomes, Qprt, Sar1b, Pigv, Abhd13, Musk, Tcp11, Hcrt, Thnsl2, Rad54b, Mphosph6, Rab30, Lrp5, Prima1, Clec1b, Tnik,
Psd2, Mrpl13, Bcar3, Vps52, Syn2, Ewsr1, Cst11, Notum, Il7r, Clic4, Ankrd22, Plin4, Fto, Atp2c1, Cxcr1, Fam174b, Vps26a, Rhof, Phospho1, Krr1, Snx4, Blcap, Trmt2a, Ltv1, Ntn1,
Gpr3, Zfhx4, Rbms1, Aup1, Wdr90, Cdc14a, Snip1, Tnfsf15, Wnt8a, Synj1, Recql4, Hlf, Paip2b, Pink1, Frk, Acly, Rnf103, Inpp4a, Tmem120b, Arhgap29, Arrdc4, Slc30a2, Laptm4a, Mmp17, Npy2r,
Mpst, Trim27, Hrk, Impact, Mfhas1, Rpl10a, Chst3, Zp3, Rilpl2, Ubqln4, Wipi1, Btbd17, Col20a1, Wdfy3, Rab1b, Syt15, Ercc1, Gsr, Krt77, Slc45a4, Siah2, Lyrm1, Rab42, Eif3j1, Tnfaip8l1,
Glra1, Cdc42bpg, Atp6v0a1, Sack1f, Frem2, Idh1, Xpnpep1, Clec10a, Ehd1, Tcirg1, Ubr2, Anp32a, Lemd1, Pafah1b1, Reep1, Traf4, Agrn, Trim56, Cabp1, Tmem184b, Prg2, Aldh1l2, Crhr1, Aard, Fbxo47,
Mrpl20, Pon1, Fzd2, Wscd2, Uqcrb, Rerg, Tex2, Lmo2, Cpsf7, Rbm22, Fbxo17, Ark2c, Sf3b4, Hoxb13, Sez6l, Gpr162, Aqp3, Aurkaip1, Naa25, Fgf14, Tmem229b, Ninj2, Blmh, Ccnb2, Sec14l3,
Prokr2, Spire2, Mmp12, Mbd3l1, Myo1c, Rit1, Ppp1r1b, Nme7, Smarcc1, Isl2, Fmnl1, Micall2, Grem2, Tacr2, Stag1, Nadk, Plscr3, Malt1, Per2, Ndufs8, Ankrd2, Sgsm3, Lap3, Cd80, Cdk8,
Ttll11, Zbtb8a, Nt5dc1, Polr2h, Gsk3b, Cnbp, Eif4e2, Samd4b, Map4k1, Rbm14, Gxylt2, Gas6, Syt17, Scarb2, Hck, Xpo5, G3bp2, Rbm26, Sv2a, Frem3, Capn7, Usp10, Mink1, Rab33b, Ap1s1,
Tmc6, Tbcc, Atp9a, Ucp2, Ppp2r1b, Sall4, Hsdl2, Ift57, Lyrm4, Clec16a, Pla2g3, Myg1, Cnnm3, Zcchc7, Ftsj3, Hmgxb3, Ttc9c, Dhx33, Mpzl3, Cirbp, Smarca2, Catsperb, Nid1, Cmtm6, Ercc6,
Ptp4a2, Pde4d, Mrps22, Ptges, Unc50, Fam184a, Gorasp1, Pbx1, Trak1, Cct3, Sun1, Baiap2l1, Sumf2, Spdyaos, Trim14, Ifnk, Ptcra, Ccdc88b, Tnfrsf19, Thap1, Hmg20a, Lipm, Psd, Col9a3, Iqcf5,
Clasp2, Foxj2, Ddb2, Entpd4, Tmem89, Ptpra, Ovol2, Fam78a, Gns, Ttll6, Map2k6, Ppp1r1a, Sqle, Nherf2, Gja3, Ttll4, Nbr1, Nab2, Trim67, Fsd1, Myd88, Ipo5, Gar1, Kdm3b, Cd300e,
Tob2, Manbal, Tnfrsf8, Pdcd1lg2, Cbx1, Arnt, Mpp2, F7, Mxd3, Sarnp, Retn, Itga3, Usp40, Kit, Smarca4, Gspt1, Nenf, Fkbp1b, Cryaa, Mettl9, Taf15, Nf1, Galr2, Glis2, Retsat,
Lgr6, Pik3cd, Hdac3, Slc8a3, Zbtb7a, Pfkp, Hgsnat, Slc7a8, Ift70b, Sec61a2, Lbp, Leo1, Cox7a1, Zscan10, Galnt9, Crat, Rnf144b, Mex3b, Tpd52, Ftcd, Bahd1, Psmd4, Chmp1a, Necab2, P2rx4,
Nudt5, Cdk3, Dapl1, Tectb, Arhgef2, Fzd5, Ube2k, Slc26a11, Farp1, Nup210l, Bptf, Lzts1, St8sia1, B3gnt5, Apof, Carhsp1, Tmem106c, Cpd, Slc4a1, Htr2a, Tubg2, Csrp1, Prtg, Syt5, Pex5,
Mrps10, Lrrc23, Pax3, Mast1, Prr5, Ccnjl, Coq9, Gprc5a, Rwdd2b, Tmeff1, Col2a1, Zmynd11, Gbgt1, Ube2l6, Slc27a4, Itih5, Mboat7, Alb, Sipa1, Tada1, Nsun3, Fam120b, C2cd2l, Nae1, Acrbp,
Asxl2, Slc17a5, Sesn2, Ywhah, Epha10, Incenp, Tnfsf14, Map4k5, Ncoa5, Uqcrc2, Kcnu1, Zp2, Tnks, Cds2, Serping1, Me2, Plekhg6, Hmox1, Hsf5, Csnk1g2, Cspp1, Plekhm1, Treh, Dnajc16, Tcf7,
Zeb2, Irf8, Nup85, Lsm2, Mamdc2, Tmem40, Gabpb1, Lrrc55, Nufip2, Ube2o, Zc3h6, Ywhaz, Tpm1, Rnf130, Fos, Vsig2, Eif2s2, Med24, Ccnl2, Ttc9b, Brd4, Psors1c2, Myh10, Igfbpl1, Podxl2,
Foxn2, Rab5b, Carm1, Prelp, Pogk, Dmrtb1, Klhdc10, Rnf19b, Acsm1, Luzp1, Tmem81, Dyrk4, Ipo8, Tm9sf3, Sox30, Gtsf1, Matr3, Cd3g, Ccdc117, Cd79b, Mcm9, Myoz3, Cd276, Csnk1a1, Ifna1,
Stx6, Psmc5, Thsd7b, Gpr62, Rbm17, Cmpk1, Aftph, Srebf1, Asb6, Tbr1, Angel2, Pdcd2, Clec3b, Ddit4l, Cckar, Slc12a7, Grid2ip, Atp1b2, N4bp2, Il12a, Fmod, Myadm, Tmem106a, Qrich2, Lrrc3,
Prpf40b, Npff, Klc4, Enox1, Pef1, Pomt1, Slc30a7, Rnd1, Ltk, Cd5l, Smtnl1, Asgr2, Snx8, Adamts14, Ptpn1, Csf2, Pou5f1, Nod1, Cnn1, Dusp1, Nkx2-5, Kank2, Iqcf3, Lamc3, Ubxn11,
B3gat3, Apc, Syncrip, Nup98, Rgs10, Dcaf15, Nfkbiz, Nanog, Dnajb12, Vat1l, Cfl1, Cd300c, Etf1, Rtp3, Tubb2a, Arhgap31, Erich1, Dusp6, Raver1, Itgb1bp1, Fam135a, Hmcn1, Adora1, Slc13a5, Pkd1,
Ptgr1, Ankrd11, Atg9a, Ndrg3, Timm22, Arpc4, Arfgap3, Foxa3, Gpr146, Sfxn4, Clcnka, Aldh3a1, Kdm4b, Commd9, Sp7, Pak1ip1, Lamp1, Trim47, Ttc28, Cenph, Armc3, Exosc10, Bub1b, Ifngr2, Hlcs,
Itpkb, Vamp1, Sh2d4a, Tnk2, Cry1, Dis3l, Ube2g1, Arfgef2, Kdelr3, Rcl1, Ptar1, Dmxl1, Dmc1, Tsc1, Myo1h, Rarg, Cyp24a1, Krt28, Usp6nl, Zfp14, Birc3, Rnf112, Dot1l, Creb3, Myo10,
Farsb, Ammecr1l, Cdc42ep4, Mylk3, Myo1a, Adck2, Brpf1, Wdr75, Rin1, Actb, Efcab5, Kcnk12, Afap1l2, Meis1, Ifnar2, Kcng4, Fgf18, Slmap, Vwa5b2, Apc2, Baiap2, Sf3a2, Treml4, Mif4gd, Bzw1,
Slc2a10, Ly86, Gphb5, Bmp8a, Rbmxl2, Igsf9b, Dido1, Yipf4, Samd12, Rock2, Teddm1a, Ccdc85c, Etv6, Maea, Taf3, Eif3l, Slc35f1, Plxnc1, C1qbp, Aldh1l1, Lrwd1, Smg5, Cpt1a, Ndufb4, Atxn1,
Cd302, Bcl9, Prrx2, Slc7a6, Cd300ld, Ola1, Fermt2, Klf6, Mfng, Alox5, Fam81a, Tmem70, Plcz1, Nucks1, Ganab, Extl1, Slc18a1, Adcy7, Usp45, Mycbpap, Arpc2, Pdyn, Hgd, Trafd1, Nme2,
Ccna2, Tmem150c, Rtn4rl2, Adam30, Cd247, Cdkl3, Cysltr2, Chia1, Mex3d, Lrrc42, Erp27, Tatdn2, Mrpl43, Upk3a, Cox17, She, Cdon, Rgs3, Mllt6, Nrp2, Mkks, Bcl6, Dmpk, Cenpa, Runx1,
Sgip1, Cep63, Lrfn3, Slc1a4, Rtn2, Cacng5, Crkl, Capn3, Ubash3b, Lrrc39, Ccdc110, Cebpg, Tdrd7, Pcdhgb2, Spocd1, Kif11, Paip2, Ldlrad3, Dgkg, Tcf12, Prkg2, Wdr53, Pacs1, Acap2, Nlrp14,
Gnl2, Emid1, Gstm4, Stxbp1, Dnajc6, Bok, Ddx31, Utp3, Wdtc1, Lims2, Tbc1d2b, Spag7, Cma1, Dnmt3a, Fbn1, Ahr, Il1a, Pdlim7, Klhl36, Fgf6, Ly96, Oas3, Ssr1, Hnrnpu, Pla2r1,
Tuba1b, Ap2m1, Schip1, Ubtf, Zbtb34, Hormad2, Psmd9, Mgat4b, Trpv4, Nmnat2, Phc3, Il10, Zc3h14, Trappc10, Uqcr10, Sema3f, Tmem278, Atcay, Ercc6l, Ppib, Glipr2, Ccdc112, Ndufa2, Gdi2, Alkbh3,
Atp6v0a2, Tmem232, Gpr137, Cybrd1, Prkcd, Bcas1, Pdia6, Il24, Gimap5, Mab21l2, Rai14, Phldb1, Usp38, Abcg4, Il15, Pcdhgc5, Gp9, Clec4f, Dlx2, Hoxd1, Tmem63c, Mmp24, Fdxr, Nefl, Ssu72,
Lbx1, Tnfsf10, Upk3b, Cacna1d, Eif5a2, Rgs17, Sertad2, Dhcr24, Slc16a8, Tap2, Gnmt, Tmem201, Nanos3, Tbcb, Secisbp2, Slc38a8, Litaf, Bmp10, Elf2, Stbd1, Zc3h7a, Cnpy3, Il23a, Cep120, Sohlh1,
Aplf, Ppp1r3g, Etnk1, Ets1, Jarid2, Csad, Ets2, Tal1, Kif3b, Ppp3r1, Nop2, Hmgcl, Heatr6, Rundc3a, Guca1b, Gipr, Coq6, Ttc22, Ntsr1, Uggt1, Cep250, Hmgn1, Ube3c, Efcab6, Fam43a,
Smurf2, Rere, Socs3, Inpp5j, Kcnj15, Mtus2, Acp2, Snx11, Soat2, Sim1, Pggt1b, Mbtps1, Timp2, Gpx6, Caps2, Itsn2, Smc4, Stoml2, Ugdh, Sumo2, Cks2, Polr3e, Dnaja4, Slc36a3, Ghrhr,
Pdp1, Cd79a, Kctd11, Phldb3, Phkb, Kti12, Nsmaf, Tmem203, St6gal1, Crocc, Ttc17, Alk, Plcd1, P2rx3, Hmgb1, Cpne9, Romo1, Mobp, Slc11a2, Nt5c1a, Slc24a1, Tbc1d10a, Pglyrp1, Ggt5, Slc2a7,
Fbxl18, Herc1, Gtpbp10, Naa20, Spatc1, Cd70, Map3k8, Samsn1, Ubxn8, Fibcd1, Vgf, Dynll2, Spata9, Clec4g, Hdac4, Acad10, Vwce, Arg2, Gpr22, Hunk, Chst5, Slc14a1, Chka, Kcnmb4, Aldh7a1,
Jph2, Xab2, Akap8l, Jazf1, Nktr, Msto1, Grip1, Ppp2r5c, Nop16, Rcvrn, Raet1e, Hcls1, Phf12, Gjb2, Gsdmd, Acmsd, Klhl38, Myl3, Clasp1, Pgam2, Vmac, Spon1, Cldn23, Fbxw11, Zbtb9,
Npepps, Capns2, Mgp, Dhx40, Brd8, Wnk2, Zbtb38, Nxt1, Stk11ip, Apoh, Pdxdc1, Spdef, Golgb1, Ahnak, Tbx21, Nptx1, Nrip1, Pi4ka, Vcpip1, Ms4a10, Ric8b, Ndrg1, Kcnab2, Cct2, Dqx1,
Kcnc4, Mafk, N4bp2l1, Pold4, Tmod3, Rps6ka4, Ppih, Hibch, Nt5dc3, Dtx2, Hbegf, Brd7, Pank2, Tfg, Ecscr, Slc45a2, Sqstm1, Lars2, Tmem108, Bcl2l1, Zbp1, Rpl32, Cebpe, Cacybp, Ahdc1,
Gngt2, Gstt4, Fndc3a, Dscc1, Pde1b, Ccdc24, F12, Gabarapl2, Rasa3, Arf3, Grb7, Tbc1d7, Nsg1, Fgr, Parl, Dcst1, Zbtb12, Lrrc32, Igf2bp1, Inpp4b, Cdr2, Senp1, R3hcc1, Mocs3, Ccr5,
Rab11fip5, Smpd1, Pros1, Dmap1, Ephx1, Rilp, B3galnt2, Pisd, Cnot2, Speg, Mmp21, Hemgn, Ttc33, Xrcc3, Hspb7, Trim6, Mmp19, Eif3d, Cops7a, Sv2c, Evi5, Ppil1, Klhl7, Fancc, Rab3d,
Clic1, Gstm3, Spryd4, Rnase13, P4htm, Map2k1, Jakmip2, Gpr27, Anxa4, Vgll4, Htra4, Smndc1, Stk38l, Kremen1, Lsm6, Gstm1, Slc45a3, Mef2b, Osbpl6, Sack1g, Cdk15, Polr2g, Ddx41, Sack1d, Calhm1,
Taf5, Hes1, Nek5, Il9, Dst, Nhlh1, Htr7, Cyb5r3, Fam47e, Stat5a, Prpf3, Cbx7, Fkbp11, Rgma, P2rx7, Rif1, Pold2, Ldlr, Dennd4b, Il1r1, Urm1, Traf7, U2af1, Adamtsl2, Azin1,
Syf2, Vps33a, Boll, Hbp1, Gadd45a, Lmf2, Slc39a10, Dlat, Cercam, Rab20, Ryr1, Krt24, Tnrc6b, Tpte, Sorbs2, Ccdc90b, Dusp26, Rabep1, Ankrd44, Syngr2, Astn2, Klhdc8a, Ambp, Zc3h4, Ccnd2,
Mtbp, Hspa1b, Wdfy2, Sfxn2, Zwilch, Fam185a, Helz, Vwa3a, Prlr, Elmo2, Ly6g6f, Celf5, Slc35f2, Pdss1, Pip4k2b, Smug1, Angpt1, Myl12b, Hsbp1, Mast2, Grin2c, Galnt2, Cyp26a1, Krt80, Tspyl4,
Egln3, Inpp5d, Adipor2, Ninj1, Setd2, Tm4sf19, Fam131a, Tuba1a, Fcgbp, Vwa5b1, Tial1, Atp13a3, Pdik1l, Hmx1, Igfbp4, Rph3a, Exosc1, Ppcdc, Clcf1, Hand1, Ripply3, Mrpl51, Clip2, Cyp11a1, Rrp1b,
Cnrip1, Npr1, Ube2b, Kctd17, Fscn2, Rsph1, Tbkbp1, Gls2, Amotl2, Mgam, Alpl, Mrps21, Dio1, Llgl2, Pfdn5, Naca, Hsf1, Prrg4, Cfdp1, Cdrt4, Psmc2, Asb8, Krt83, Hdac7, Ccdc146,
Sil1, Rtp2, Rsad1, Brdt, Hfe, Pcdhgb4, Gli3, Slc18a2, Il20rb, Rps10, Tnfrsf9, Fam167b, Enpp4, Mxd4, Rapgef4, Opa3, Krt75, Otud5, Paxip1, Arhgap32, Zmym6, Il22ra1, Rufy1, Hnrnpr, Gnptab,
Ebna1bp2, Ugp2, Col13a1, Ube2q1, C2, Prss27, Fgf7, Slc35a5, Pdp2, Btn1a1, Frat1, Phf21b, Bbs5, Megf11, Pgam1, Msh4, Slc35b1, Rftn1, Ptma, Ppp1r14a, Nr5a1, Sf1, Tmem132a, Snx27, Stk17b, Slc35h1,
Add3, Anks3, Cilp2, Rev3l, Slc16a14, Aldh3b1, Dyrk1b, Zfyve16, Scube3, Ell2, Btnl4, Prss37, Nfasc, Klhl6, Triobp, Zfp90, Pofut1, Bag4, Ghrl, Itm2c, Scrib, Cd320, Adora3, Pts, Prokr1,
Kif15, Rabac1, Cd300lb, Kank3, Arpp19, Med20, Acvr1c, Glrx2, Prpf19, Mapk8ip3, Map3k3, Rrm2, Cyp2w1, Elp3, Snrpe, Tgfbr2, Ergic2, Clec3a, Pou4f2, Mettl14, Plaur, Snai1, Sh3gl3, Gsto1, Dsg2,
Pip4k2a, A4gnt, Cidec, Mycbp, Pdf, Prr15, Lin28a, Adam23, Usp18, Aqr, Polr3c, Armc6, Mst1, Slc5a10, Atp6v1a, Tnfaip1, Slc46a3, Gcat, Ruvbl1, Fbxl6, Slc38a3, Tmem123

Study: PMID:26923725
